Highly expressed in Smooth muscle cell uterus
Homo sapiens, miEAA, Cellular miRNAome Highly expressed mature

microRNAs (11):
- hsa-miR-10a-5p
- hsa-let-7a-5p
- hsa-miR-22-3p
- hsa-miR-92a-3p
- hsa-let-7f-5p
- hsa-miR-100-5p
- hsa-miR-31-5p
- hsa-miR-26a-5p
- hsa-miR-222-3p
- hsa-miR-21-5p
- hsa-miR-143-3p
